# pyridoxine transport

Organism: Macaca mulatta
Source: Gene Ontology annotations
Aspect: biological process
Evidence codes: IEA electronic annotation

The directed movement of pyridoxine into, out of or within a cell, or between cells, by means of some agent such as a transporter or pore. Pyridoxine, 2-methyl-3-hydroxy-4,5-bis(hydroxymethyl)pyridine, is one of the vitamin B6 compounds. Pyridoxal, pyridoxamine and pyridoxine are collectively known as vitamin B6, and are efficiently converted to the biologically active form of vitamin B6, pyridoxal phosphate.

Genes annotated directly (3):
- SLC19A2 (solute carrier family 19 member 2): involved in, IEA
- SLC19A3 (solute carrier family 19 member 3): involved in, IEA
- SLC49A4 (solute carrier family 49 member 4): involved in, IEA

Identifier: GO:0031923
Parent terms: is a organic hydroxy compound transport; is a vitamin B6 transport
